Organism: Homo sapiens
Source: Probes & Drugs

Targets (75):
- LTK (leukocyte receptor tyrosine kinase): biochemical pActivity 5.24
- ROS1 (ROS proto-oncogene 1, receptor tyrosine kinase): biochemical pActivity 5.38
- DDR1 (discoidin domain receptor tyrosine kinase 1): biochemical pActivity 5.85
- PRKAG1 (protein kinase AMP-activated non-catalytic subunit gamma 1): biochemical pActivity 6.39
- PRKAG2 (protein kinase AMP-activated non-catalytic subunit gamma 2): biochemical pActivity 6.57
- STK3 (serine/threonine kinase 3): biochemical pActivity 4.68
- MERTK (MER proto-oncogene, tyrosine kinase): biochemical pActivity 5.44
- MET (MET proto-oncogene, receptor tyrosine kinase): biochemical pActivity 7.85; cellular pActivity 6.84
- AURKC (aurora kinase C): biochemical pActivity 5.37
- INSRR (insulin receptor related receptor): biochemical pActivity 7.3
- FGFR1 (fibroblast growth factor receptor 1): biochemical pActivity 4.92
- FGFR3 (fibroblast growth factor receptor 3): biochemical pActivity 4.52
- CYP2C19 (cytochrome P450 family 2 subfamily C member 19): biochemical pActivity 4.96
- BTK (Bruton tyrosine kinase): biochemical pActivity 5.42
- DCLK2 (doublecortin like kinase 2): biochemical pActivity 5.44
- AKT1 (AKT serine/threonine kinase 1): inhibitor; cellular pActivity 7.66
- NTRK2 (neurotrophic receptor tyrosine kinase 2): biochemical pActivity 8.4
- DCLK1 (doublecortin like kinase 1): biochemical pActivity 5.77
- IGF1R (insulin like growth factor 1 receptor): inhibitor; biochemical pActivity 8.7; cellular pActivity 8.22; drug target
- PRKAA1 (protein kinase AMP-activated catalytic subunit alpha 1): biochemical pActivity 5.48
- TIE1 (tyrosine kinase with immunoglobulin like and EGF like domains 1): biochemical pActivity 6.22
- PTK2B (protein tyrosine kinase 2 beta): biochemical pActivity 6.76
- NTRK1 (neurotrophic receptor tyrosine kinase 1): biochemical pActivity 8.13; cellular pActivity 5.99
- LMTK3 (lemur tail kinase 3): biochemical pActivity 5.5
- CSF1R (colony stimulating factor 1 receptor): biochemical pActivity 4.62
- JAK2 (Janus kinase 2): biochemical pActivity 6.46
- PRKCD (protein kinase C delta): biochemical pActivity 4.92
- MARK3 (microtubule affinity regulating kinase 3): biochemical pActivity 4.82
- ALK (ALK receptor tyrosine kinase): biochemical pActivity 5.24
- PAK6 (p21 (RAC1) activated kinase 6): biochemical pActivity 4.5
- PRKAA2 (protein kinase AMP-activated catalytic subunit alpha 2): biochemical pActivity 4.85
- NUAK2 (NUAK family kinase 2): biochemical pActivity 5.75
- ABCG2 (ATP binding cassette subfamily G member 2 (JR blood group)): cellular pActivity 4.99
- FLT3 (fms related receptor tyrosine kinase 3): biochemical pActivity 5.04
- LCK (LCK proto-oncogene, Src family tyrosine kinase): biochemical pActivity 5.91
- CCNE2 (cyclin E2): biochemical pActivity 5.99
- MST1R (macrophage stimulating 1 receptor): biochemical pActivity 7.36
- NEK6 (NIMA related kinase 6): biochemical pActivity 6.7
- SRC (SRC proto-oncogene, non-receptor tyrosine kinase): biochemical pActivity 5.82
- MARK2 (microtubule affinity regulating kinase 2): biochemical pActivity 4.57
- PRKCA (protein kinase C alpha): biochemical pActivity 5.6
- TEK (TEK receptor tyrosine kinase): biochemical pActivity 6.46
- AXL (AXL receptor tyrosine kinase): biochemical pActivity 5.47
- MUSK (muscle associated receptor tyrosine kinase): biochemical pActivity 5.22
- TNK1 (tyrosine kinase non receptor 1): biochemical pActivity 5.72
- AURKB (aurora kinase B): biochemical pActivity 6.81
- EPHA6 (EPH receptor A6): biochemical pActivity 4.77
- RET (ret proto-oncogene): biochemical pActivity 6.17
- FGFR2 (fibroblast growth factor receptor 2): biochemical pActivity 4.77
- EPHA7 (EPH receptor A7): biochemical pActivity 5.3
- NEK7 (NIMA related kinase 7): biochemical pActivity 6.19
- EPHA2 (EPH receptor A2): biochemical pActivity 5.22
- PRKACG (protein kinase cAMP-activated catalytic subunit gamma): biochemical pActivity 5.79
- NEK9 (NIMA related kinase 9): biochemical pActivity 5.59
- ABCC1 (ATP binding cassette subfamily C member 1 (ABCC1 blood group)): cellular pActivity 4.44
- NTRK3 (neurotrophic receptor tyrosine kinase 3): biochemical pActivity 6.7
- ABL1 (ABL proto-oncogene 1, non-receptor tyrosine kinase): biochemical pActivity 5.0
- ABCB1 (ATP binding cassette subfamily B member 1): cellular pActivity 4.75
- CDK2 (cyclin dependent kinase 2): biochemical pActivity 5.99
- PRKACB (protein kinase cAMP-activated catalytic subunit beta): biochemical pActivity 5.79
- PRKACA (protein kinase cAMP-activated catalytic subunit alpha): biochemical pActivity 5.79
- CYP3A4 (cytochrome P450 family 3 subfamily A member 4): biochemical pActivity 5.16
- NUAK1 (NUAK family kinase 1): biochemical pActivity 4.48
- AURKA (aurora kinase A): biochemical pActivity 7.3
- INSR (insulin receptor): inhibitor; biochemical pActivity 8.77
- MAPKAPK2 (MAPK activated protein kinase 2): biochemical pActivity 6.04
- PLK4 (polo like kinase 4): biochemical pActivity 7.06
- CYP2C9 (cytochrome P450 family 2 subfamily C member 9): biochemical pActivity 4.64
- FES (FES proto-oncogene, tyrosine kinase): biochemical pActivity 5.75
- EPHA1 (EPH receptor A1): biochemical pActivity 5.21
- PTK2 (protein tyrosine kinase 2): biochemical pActivity 7.96
- CSK (C-terminal Src kinase): biochemical pActivity 5.3
- FER (FER tyrosine kinase): biochemical pActivity 5.48
- GSK3B (glycogen synthase kinase 3 beta): biochemical pActivity 6.11
- CCNE1 (cyclin E1): biochemical pActivity 5.99

Compound: BMS-754807
